Organism: Mus musculus
Source: MSigDB 2026.2.Mm, Mammalian Phenotype Ontology

Members (13):
Acads, Pdxp, Aldh7a1, Dao, Slc38a4, Slc6a19, Gldc, Mmut, Ndufs4, Slc6a18, Slc25a32, Aldh1l1, Cacna1a

Gene list: MP_ABNORMAL_GLYCINE_LEVEL
anomaly in the amount of glycine, the simplest (and the only achiral) proteinogenic amino acid that has a single hydrogen atom as its side chain; glycine is a major inhibitory neurotransmitter in the mammalian central nervous system
Exact source: MP:0030657
